NR1D2 (nuclear receptor subfamily 1 group D member 2)
Homo sapiens, ChEA3 tissue library, hematopoietic

Content: genes co-expressed with the factor in samples of this tissue

Co-expressed genes (300):
SS18L2P1, RPEP6, TRAJ11, AXIN2, TRAV16, MEIKIN, NAALAD2, YWHAEP4, RPL5P2, CYCSP49, RP4-799G3.1, TRBV7-9, KB-1396H2.2, RP11-388M20.7, BRDTP1, TMEM256P2, MTCO1P48, GOLGA6L3P, KLF12, CYP2F1, AC016831.3, RP4-631H13.5, TBC1D3P6, FBXL16, RP11-775A1.2,
AJ239321.3, UNC93B8, RP11-12D5.4, RP11-467N20.11, CTD-2613O8.1, UBQLN4P2, AC013269.5, IFITM5, RP5-1170D6.1, ANKRD60, RP11-350E12.6, ENPP7P6, RP11-124D2.1, IQCF5, ZNF90P2, RPSAP68, OR52E8, FDPSP5, CTD-2008P7.5, RP11-83M16.4, GPR42, CEACAMP3, FAM90A2P, BCL11B, MT1XP1,
FAM90A11, RP11-726G23.6, OR5A1, ZNF845, RP11-6F2.3, RP11-96K14.1, PTCHD3P2, ICOS, ZDHHC23, HDAC1P2, PGGT1BP1, RP11-382M14.1, RP11-374M1.10, RP11-60C6.8, CA5AP1, OR5G4P, CIMAP1C, TTLL1, MB21D2, RP11-548K12.12, RP11-564A8.8, CTAGE12P, HSFY3P, MTX2, AC018735.1,
ITGA9, MRPL35P2, TRBV12-2, CCDC179, ZNF143, CH17-264B6.3, EEF1DP6, OR52J3, SPATA8, RP11-844P9.4, CTD-3233P19.8, PLP1, RP11-629O1.4, ARHGAP11B, NIPAL2, PTP4A1P3, PTK7, H2AZP4, CTD-2377D24.2, RCBTB2P1, MPZL3, ARMC7, USP51, RPRD1A, FAM90A26,
CFH, C1orf216, SP3, RP11-59H7.1, RP11-956J14.2, FFAR3, RPLP1P11, SIRT1, RP11-231N9.1, RCBTB2, SEPTIN7P9, RP1-281H8.3, SLC20A1P3, TDRP, RP11-221H10.2, GS1-531I17.3, IL7R, MROH5, OR10J2P, VN1R104P, RP11-3D23.1, AC007919.18, PADI3, GNAI1, GARIN1B,
NPY4R, ZNF8, C1QTNF12, RP4-803A2.2, RPL18AP14, LY75, EPCIP, RPA4, PDCL3P7, TRBV7-6, OR9K1P, CYCSP24, CCP110, ZBTB25, PDCD6IP, STXBP4, DCAF16, OR2V1, RAB8B, TRBJ2-3, RGN, UPK3BP1, WDR86, AC005588.2, RORC,
AC007790.4, ANKRD13A, AC144838.3, HSPE1P12, TMEM156, MTCYBP19, NPIPB11, MAGOHB, PPP2R2D, LDHBP3, PLGLB2, RP11-514O12.4, AC006539.6, ZNF667, OCLN, CTC-278L1.1, RBPJ, GGTLC5P, SLC25A39P1, ACTR10, RP11-229P13.27, BEST4, KRT24, MTND4P13, RP11-631M6.3,
DNAJC1, RP1-272E8.1, GABRR1, MTND2P19, FBXL20, GPRIN2, ALG2, PRB2, NPY4R2, TPP2, EFL1P1, CPSF4L, MAPRE3, HNRNPA1P1, WI2-89927D4.1, STK17B, AC073069.2, UQCRHP2, NBPF8, ARHGEF9, RP11-452G18.1, RASSF8, OR2A42, GABRR3, LUC7L,
TAF2, RP11-156G14.6, GSTA4, USP31, MDGA1, BCLAF3, RBMXL2, MROH7, TGFA, TTC5, C1orf159, PEX19, ZNF417, TXNRD2, JMY, YES1P1, TUT4, AC006461.2, PIRT, TUBB3P1, RP11-347H15.3, KMT5B, PLCL2, SEPTIN7P8, CTBS,
RPL36AP29, MFHAS1, RP4-785G19.2, BHMT2, CNMD, HMGB1P36, RPAP1, MNMIP1, RP11-254B13.4, BLTP1, UCK2, SLC20A2, VAV3, RP11-707M1.7, TMEM181, FAM90A17, EIF4BP8, RP11-242C24.3, LL0XNC01-16G2.1, FDPSP1, EIF4EP1, FDPSP8, C22orf15, AC000095.12, NDUFA5P10,
RP11-252P18.1, RSRC2, SCAF8, CTAGE1, RP11-609L3.1, NT5C1B-RDH14, GOLGB1, PGGHG, PRKD1, RPL3P6, RPS3AP4, MUC20P1, PCDHB14, CRIPAK, USP14, MAGI3, TCEANC, NAP1L4P1, RP4-777O23.3, RPL5P32, ZNF396, RFX3, ARHGAP12, RARRES2P5, CCZ1B,
IDUA, OCRL, RP11-454H13.1, SLF2, FBXO8, PRR13P7, PPTC7, VPS8, PAX7, ZC3H8, PRKAG2, GOLGA6L9, GALNT14, RPL12P15, AASDH, PIK3R1, PROM1, XXBAC-BPGBPG34I8.1, RP11-249C24.12, TRIM64FP, CTD-3092A11.1, MT2P1, RP11-646J21.7, CEACAM21, AC013286.1
